Organism: Homo sapiens
Source: Probes & Drugs

Targets (10):
- AMPC: biochemical pActivity 4.45
- FBXO3 (F-box protein 3): biochemical pActivity 4.9
- FFP: biochemical pActivity 4.4
- HSD17B10 (hydroxysteroid 17-beta dehydrogenase 10): biochemical pActivity 5.6
- L3MBTL1 (L3MBTL histone methyl-lysine binding protein 1): biochemical pActivity 4.5
- MAPT (microtubule associated protein tau): biochemical pActivity 4.93
- POLB (DNA polymerase beta): biochemical pActivity 4.5
- PTPN11 (protein tyrosine phosphatase non-receptor type 11): biochemical pActivity 4.95
- TDP1 (tyrosyl-DNA phosphodiesterase 1): biochemical pActivity 4.7
- TGR: biochemical pActivity 4.4

Compound: PD231688
